Cell type: Epithelial cell, Ectocervix
Species: Homo sapiens
Database: CellMarker 2.0
Cell Ontology: CL:0000066
Papers: Distinct populations of antigen-specific tissue-resident CD8+ T cells in human cervix mucosa. JCI insight 2021 (PMID 34156975)
Tissue: Ectocervix
Condition: normal

Marker genes (1):
- KRT5 (keratin 5): experiment (PMID 34156975)
